KISS1
Homo sapiens, Harmonizome dataset Pathway Commons Protein-Protein Interactions

KiSS-1 metastasis-suppressor. This gene is a metastasis suppressor gene that suppresses metastases of melanomas and breast carcinomas without affecting tumorigenicity. The encoded protein may inhibit chemotaxis and invasion and thereby attenuate metastasis in malignant melanomas. Studies suggest a putative role in the regulation of events downstream of cell-matrix adhesion, perhaps involving cytoskeletal reorganization. A protein product of this gene, kisspeptin, stimulates gonadotropin-releasing hormone (GnRH)-induced gonadotropin secretion and regulates the pubertal activation of GnRH nuerons. A polymorphism in the terminal exon of this mRNA results in two protein isoforms. An adenosine present at the polymorphic site represents the third position in a stop codon. When the adenosine is absent, a downstream stop codon is utilized and the encoded protein extends for an additional seven amino acid residues. [provided by RefSeq, Mar 2012] (NCBI Entrez Gene Database, 3814)

Link: http://www.ncbi.nlm.nih.gov/gene/3814
Set type: interacting protein
Association: protein-protein associations from low-throughput or high-throughput protein-protein interaction data
Measurement: association by data aggregation

Genes (7):
APP, MMP14, KISS1R, MMP24, MMP2, MMP9, MMP16
